Organism: Homo sapiens
Source: miEAA, GO Annotations indirect mature

microRNAs (623):
hsa-let-7a-5p hsa-let-7b-5p hsa-let-7c-5p hsa-let-7d-3p hsa-let-7d-5p hsa-let-7e-3p hsa-let-7e-5p hsa-let-7f-5p hsa-let-7g-5p hsa-let-7i-5p hsa-miR-1-3p hsa-miR-101-3p hsa-miR-103a-3p hsa-miR-106a-5p hsa-miR-106b-5p hsa-miR-107 hsa-miR-1183 hsa-miR-1185-5p hsa-miR-1207-3p hsa-miR-1224-3p hsa-miR-1226-3p hsa-miR-1229-3p hsa-miR-1234-3p hsa-miR-124-3p hsa-miR-1245a
hsa-miR-1247-3p hsa-miR-1249-3p hsa-miR-1250-3p hsa-miR-1252-3p hsa-miR-1252-5p hsa-miR-1255b-2-3p hsa-miR-1256 hsa-miR-125b-5p hsa-miR-126-5p hsa-miR-1260a hsa-miR-1260b hsa-miR-1266-5p hsa-miR-127-5p hsa-miR-1273c hsa-miR-1273h-5p hsa-miR-1275 hsa-miR-1277-5p hsa-miR-128-3p hsa-miR-1289 hsa-miR-129-5p hsa-miR-1292-3p hsa-miR-1295b-5p hsa-miR-1301-3p hsa-miR-1301-5p hsa-miR-1303
hsa-miR-1304-3p hsa-miR-1304-5p hsa-miR-1307-3p hsa-miR-130a-3p hsa-miR-130b-3p hsa-miR-132-3p hsa-miR-1323 hsa-miR-133a-3p hsa-miR-134-3p hsa-miR-1343-3p hsa-miR-138-5p hsa-miR-139-5p hsa-miR-141-5p hsa-miR-143-3p hsa-miR-144-3p hsa-miR-1468-3p hsa-miR-146a-5p hsa-miR-146b-5p hsa-miR-1470 hsa-miR-149-3p hsa-miR-149-5p hsa-miR-150-5p hsa-miR-153-5p hsa-miR-154-5p hsa-miR-155-5p
hsa-miR-15a-3p hsa-miR-15a-5p hsa-miR-15b-3p hsa-miR-15b-5p hsa-miR-16-1-3p hsa-miR-16-5p hsa-miR-17-3p hsa-miR-17-5p hsa-miR-181a-3p hsa-miR-181a-5p hsa-miR-181b-5p hsa-miR-181c-3p hsa-miR-181c-5p hsa-miR-181d-5p hsa-miR-1827 hsa-miR-183-5p hsa-miR-186-3p hsa-miR-187-5p hsa-miR-188-3p hsa-miR-18a-3p hsa-miR-18a-5p hsa-miR-18b-5p hsa-miR-1908-5p hsa-miR-190a-3p hsa-miR-1910-3p
hsa-miR-1912-3p hsa-miR-1913 hsa-miR-1915-3p hsa-miR-192-3p hsa-miR-192-5p hsa-miR-193b-3p hsa-miR-195-5p hsa-miR-196a-3p hsa-miR-196a-5p hsa-miR-196b-5p hsa-miR-1972 hsa-miR-19a-3p hsa-miR-19b-3p hsa-miR-202-3p hsa-miR-203a-3p hsa-miR-203a-5p hsa-miR-204-3p hsa-miR-204-5p hsa-miR-2052 hsa-miR-208a-5p hsa-miR-208b-5p hsa-miR-20a-5p hsa-miR-20b-3p hsa-miR-20b-5p hsa-miR-21-5p
hsa-miR-211-5p hsa-miR-2113 hsa-miR-2115-5p hsa-miR-212-3p hsa-miR-214-3p hsa-miR-215-5p hsa-miR-218-1-3p hsa-miR-218-2-3p hsa-miR-218-5p hsa-miR-219b-3p hsa-miR-221-3p hsa-miR-222-3p hsa-miR-223-3p hsa-miR-223-5p hsa-miR-224-3p hsa-miR-2276-3p hsa-miR-24-3p hsa-miR-2467-3p hsa-miR-2467-5p hsa-miR-25-5p hsa-miR-2681-5p hsa-miR-26b-5p hsa-miR-27b-3p hsa-miR-27b-5p hsa-miR-2861
hsa-miR-297 hsa-miR-29a-3p hsa-miR-301a-3p hsa-miR-301b-3p hsa-miR-302a-3p hsa-miR-302b-3p hsa-miR-302c-3p hsa-miR-302d-3p hsa-miR-302e hsa-miR-302f hsa-miR-3065-3p hsa-miR-3074-5p hsa-miR-30b-3p hsa-miR-30b-5p hsa-miR-3120-3p hsa-miR-3122 hsa-miR-3124-3p hsa-miR-3136-3p hsa-miR-3140-3p hsa-miR-3156-3p hsa-miR-3159 hsa-miR-3160-5p hsa-miR-3175 hsa-miR-3178 hsa-miR-3180
hsa-miR-3180-3p hsa-miR-3192-5p hsa-miR-3196 hsa-miR-3198 hsa-miR-32-3p hsa-miR-32-5p hsa-miR-3200-5p hsa-miR-324-3p hsa-miR-324-5p hsa-miR-326 hsa-miR-329-3p hsa-miR-329-5p hsa-miR-330-5p hsa-miR-331-3p hsa-miR-331-5p hsa-miR-335-3p hsa-miR-335-5p hsa-miR-339-5p hsa-miR-34a-5p hsa-miR-3529-3p hsa-miR-3605-5p hsa-miR-3609 hsa-miR-361-3p hsa-miR-3612 hsa-miR-3613-3p
hsa-miR-3615 hsa-miR-362-3p hsa-miR-362-5p hsa-miR-3664-3p hsa-miR-3664-5p hsa-miR-3666 hsa-miR-3667-3p hsa-miR-3679-5p hsa-miR-3683 hsa-miR-3688-3p hsa-miR-3689a-3p hsa-miR-3689b-3p hsa-miR-3689c hsa-miR-370-3p hsa-miR-3714 hsa-miR-371a-5p hsa-miR-371b-5p hsa-miR-372-3p hsa-miR-372-5p hsa-miR-373-3p hsa-miR-373-5p hsa-miR-374a-5p hsa-miR-375-3p hsa-miR-377-3p hsa-miR-377-5p
hsa-miR-378a-5p hsa-miR-382-3p hsa-miR-383-3p hsa-miR-384 hsa-miR-3907 hsa-miR-3910 hsa-miR-3912-3p hsa-miR-3913-5p hsa-miR-3918 hsa-miR-3919 hsa-miR-3924 hsa-miR-3925-5p hsa-miR-3927-3p hsa-miR-3928-5p hsa-miR-3929 hsa-miR-3973 hsa-miR-3978 hsa-miR-410-3p hsa-miR-423-5p hsa-miR-424-5p hsa-miR-4251 hsa-miR-4252 hsa-miR-4262 hsa-miR-4267 hsa-miR-4269
hsa-miR-4281 hsa-miR-4284 hsa-miR-4294 hsa-miR-4295 hsa-miR-4297 hsa-miR-4305 hsa-miR-4309 hsa-miR-4314 hsa-miR-4327 hsa-miR-4328 hsa-miR-4329 hsa-miR-4433a-3p hsa-miR-4446-5p hsa-miR-4447 hsa-miR-4453 hsa-miR-4456 hsa-miR-4458 hsa-miR-4469 hsa-miR-4470 hsa-miR-4472 hsa-miR-4478 hsa-miR-4482-3p hsa-miR-4486 hsa-miR-4495 hsa-miR-4497
hsa-miR-4500 hsa-miR-4505 hsa-miR-4508 hsa-miR-450a-1-3p hsa-miR-4514 hsa-miR-4518 hsa-miR-452-5p hsa-miR-4524a-5p hsa-miR-4524b-5p hsa-miR-4525 hsa-miR-4534 hsa-miR-4537 hsa-miR-4538 hsa-miR-454-3p hsa-miR-4540 hsa-miR-455-3p hsa-miR-4638-5p hsa-miR-4639-3p hsa-miR-4643 hsa-miR-4646-5p hsa-miR-4649-3p hsa-miR-4649-5p hsa-miR-466 hsa-miR-4661-3p hsa-miR-4662a-5p
hsa-miR-4665-5p hsa-miR-4667-3p hsa-miR-4668-5p hsa-miR-4671-3p hsa-miR-4676-3p hsa-miR-4684-5p hsa-miR-4685-5p hsa-miR-4692 hsa-miR-4694-3p hsa-miR-4695-5p hsa-miR-4697-3p hsa-miR-4698 hsa-miR-4703-3p hsa-miR-4705 hsa-miR-4708-5p hsa-miR-4712-3p hsa-miR-4712-5p hsa-miR-4716-3p hsa-miR-4719 hsa-miR-4720-3p hsa-miR-4722-5p hsa-miR-4723-5p hsa-miR-4728-5p hsa-miR-4731-5p hsa-miR-4735-3p
hsa-miR-4753-5p hsa-miR-4755-3p hsa-miR-4756-3p hsa-miR-4757-5p hsa-miR-4760-3p hsa-miR-4762-5p hsa-miR-4764-3p hsa-miR-4768-3p hsa-miR-4770 hsa-miR-4772-3p hsa-miR-4775 hsa-miR-4777-5p hsa-miR-4789-3p hsa-miR-4789-5p hsa-miR-4793-3p hsa-miR-4795-3p hsa-miR-4799-5p hsa-miR-4802-3p hsa-miR-4804-3p hsa-miR-483-3p hsa-miR-484 hsa-miR-485-5p hsa-miR-493-5p hsa-miR-494-3p hsa-miR-496
hsa-miR-497-5p hsa-miR-500a-5p hsa-miR-500b-3p hsa-miR-500b-5p hsa-miR-5010-3p hsa-miR-5010-5p hsa-miR-5011-5p hsa-miR-503-5p hsa-miR-5047 hsa-miR-506-3p hsa-miR-508-3p hsa-miR-508-5p hsa-miR-5087 hsa-miR-5089-5p hsa-miR-5093 hsa-miR-510-3p hsa-miR-510-5p hsa-miR-511-3p hsa-miR-512-3p hsa-miR-512-5p hsa-miR-514a-5p hsa-miR-516a-5p hsa-miR-518a-5p hsa-miR-518d-5p hsa-miR-518e-5p
hsa-miR-518f-5p hsa-miR-519a-3p hsa-miR-519a-5p hsa-miR-519b-3p hsa-miR-519b-5p hsa-miR-519c-3p hsa-miR-519c-5p hsa-miR-519d-3p hsa-miR-520a-3p hsa-miR-520b-3p hsa-miR-520c-3p hsa-miR-520c-5p hsa-miR-520d-3p hsa-miR-520e-3p hsa-miR-520f-3p hsa-miR-520g-3p hsa-miR-520h hsa-miR-522-3p hsa-miR-522-5p hsa-miR-523-5p hsa-miR-526a-5p hsa-miR-526b-3p hsa-miR-527 hsa-miR-539-5p hsa-miR-541-3p
hsa-miR-541-5p hsa-miR-545-5p hsa-miR-548aa hsa-miR-548ac hsa-miR-548ae-3p hsa-miR-548ah-3p hsa-miR-548ah-5p hsa-miR-548aj-3p hsa-miR-548aj-5p hsa-miR-548am-3p hsa-miR-548ap-3p hsa-miR-548aq-3p hsa-miR-548as-3p hsa-miR-548at-3p hsa-miR-548aw hsa-miR-548ay-3p hsa-miR-548az-5p hsa-miR-548bb-3p hsa-miR-548d-3p hsa-miR-548e-5p hsa-miR-548f-5p hsa-miR-548g-5p hsa-miR-548h-3p hsa-miR-548j-3p hsa-miR-548l
hsa-miR-548n hsa-miR-548o-3p hsa-miR-548t-3p hsa-miR-548t-5p hsa-miR-548u hsa-miR-548v hsa-miR-548x-3p hsa-miR-548x-5p hsa-miR-548z hsa-miR-552-3p hsa-miR-556-5p hsa-miR-5571-3p hsa-miR-5581-5p hsa-miR-5582-5p hsa-miR-5585-3p hsa-miR-5585-5p hsa-miR-5586-5p hsa-miR-5589-5p hsa-miR-567 hsa-miR-5692a hsa-miR-5692b hsa-miR-5692c hsa-miR-5696 hsa-miR-5698 hsa-miR-5702
hsa-miR-578 hsa-miR-5787 hsa-miR-579-3p hsa-miR-584-5p hsa-miR-589-5p hsa-miR-590-3p hsa-miR-590-5p hsa-miR-591 hsa-miR-6086 hsa-miR-6088 hsa-miR-6125 hsa-miR-615-3p hsa-miR-616-5p hsa-miR-619-5p hsa-miR-624-3p hsa-miR-625-3p hsa-miR-625-5p hsa-miR-627-3p hsa-miR-629-5p hsa-miR-640 hsa-miR-646 hsa-miR-648 hsa-miR-6499-3p hsa-miR-650 hsa-miR-6502-5p
hsa-miR-6504-3p hsa-miR-6505-5p hsa-miR-6506-5p hsa-miR-6507-5p hsa-miR-6509-5p hsa-miR-6511a-5p hsa-miR-6512-3p hsa-miR-6513-3p hsa-miR-6513-5p hsa-miR-6514-5p hsa-miR-6516-5p hsa-miR-652-5p hsa-miR-654-5p hsa-miR-656-3p hsa-miR-658 hsa-miR-660-3p hsa-miR-661 hsa-miR-663a hsa-miR-663b hsa-miR-664b-3p hsa-miR-665 hsa-miR-6715b-5p hsa-miR-6720-5p hsa-miR-6729-3p hsa-miR-6729-5p
hsa-miR-6730-5p hsa-miR-6741-3p hsa-miR-6742-3p hsa-miR-6744-3p hsa-miR-6758-5p hsa-miR-6761-5p hsa-miR-6764-5p hsa-miR-6765-3p hsa-miR-6765-5p hsa-miR-6768-3p hsa-miR-6769a-5p hsa-miR-6769b-5p hsa-miR-6778-3p hsa-miR-6779-5p hsa-miR-6780a-5p hsa-miR-6783-3p hsa-miR-6785-5p hsa-miR-6787-3p hsa-miR-6787-5p hsa-miR-6790-3p hsa-miR-6792-5p hsa-miR-6793-3p hsa-miR-6794-3p hsa-miR-6794-5p hsa-miR-6796-3p
hsa-miR-6799-5p hsa-miR-6804-3p hsa-miR-6806-3p hsa-miR-6806-5p hsa-miR-6807-5p hsa-miR-6808-3p hsa-miR-6808-5p hsa-miR-6816-5p hsa-miR-6817-3p hsa-miR-6821-3p hsa-miR-6821-5p hsa-miR-6825-5p hsa-miR-6830-3p hsa-miR-6831-5p hsa-miR-6832-3p hsa-miR-6837-5p hsa-miR-6838-3p hsa-miR-6838-5p hsa-miR-6844 hsa-miR-6847-3p hsa-miR-6849-3p hsa-miR-6850-3p hsa-miR-6852-5p hsa-miR-6854-5p hsa-miR-6856-5p
hsa-miR-6865-3p hsa-miR-6870-5p hsa-miR-6871-5p hsa-miR-6873-3p hsa-miR-6878-3p hsa-miR-6878-5p hsa-miR-6882-5p hsa-miR-6883-5p hsa-miR-6884-3p hsa-miR-6884-5p hsa-miR-6890-3p hsa-miR-6892-3p hsa-miR-6893-3p hsa-miR-6893-5p hsa-miR-7-5p hsa-miR-7106-5p hsa-miR-7107-5p hsa-miR-7108-5p hsa-miR-7110-3p hsa-miR-7111-5p hsa-miR-7112-5p hsa-miR-7114-3p hsa-miR-7114-5p hsa-miR-7153-5p hsa-miR-7155-3p
hsa-miR-7156-3p hsa-miR-7159-3p hsa-miR-7160-5p hsa-miR-7161-3p hsa-miR-7161-5p hsa-miR-744-5p hsa-miR-758-5p hsa-miR-760 hsa-miR-766-3p hsa-miR-770-5p hsa-miR-7703 hsa-miR-7705 hsa-miR-7844-5p hsa-miR-7851-3p hsa-miR-7854-3p hsa-miR-7973 hsa-miR-7975 hsa-miR-7977 hsa-miR-8055 hsa-miR-8063 hsa-miR-8066 hsa-miR-8069 hsa-miR-8075 hsa-miR-8079 hsa-miR-8082
hsa-miR-8485 hsa-miR-873-5p hsa-miR-877-5p hsa-miR-887-5p hsa-miR-889-3p hsa-miR-892c-3p hsa-miR-9-5p hsa-miR-92a-2-5p hsa-miR-92a-3p hsa-miR-92b-3p hsa-miR-93-3p hsa-miR-93-5p hsa-miR-935 hsa-miR-937-5p hsa-miR-938 hsa-miR-939-3p hsa-miR-940 hsa-miR-942-3p hsa-miR-942-5p hsa-miR-95-5p hsa-miR-98-5p hsa-miR-99a-3p hsa-miR-99b-3p

microRNA set: endosome organization (GO:0007032)
